GOBP_NEGATIVE_REGULATION_OF_INTRINSIC_APOPTOTIC_SIGNALING_PATHWAY
Mus musculus, MSigDB 2026.2.Mm, GO biological process

negative regulation of intrinsic apoptotic signaling pathway

Exact source: GO:2001243

Members (111):
Selenos, Eno1, Clu, Car3, Rrm2b, Ivns1abp, Fzd1, Mapk8ip1, Cxcl12, Src, Ppef1, Plaur, Kdm6a, Kdm1a, Trap1, Rack1, Pik3cb, Mif, Syvn1, Bcl2l12, Fignl1, Pdx1, Cd74, Gpx1, Marchf7,
Ptgs2, Snai2, Txndc12, Ddx3x, Cep63, Hdac1, Snai1, Sh3glb1, Hspa1a, Fyn, Bcl2l10, Ccar2, Mdm2, Mmp9, Muc1, Akt1, Rrn3, Cd44, Hif1a, Hsph1, Cdkn2d, Ikbkg, Ctnnb1, Bcl2, Wnt1,
Prkn, Vdac2, Parl, Herpud1, Mdm4, Tpt1, Bcl2l1, Zfp385a, Fgf2, Tmbim6, Ppif, Pink1, Ddias, Bag5, Uri1, Epo, Nol3, Usp47, Tmem161a, Stat3, Xbp1, Ptpn1, Ackr3, Dnaja1, Fbxo7,
Armc10, Park7, Creb3, Noc2l, Hells, Bdkrb2, Ybx3, Trim32, Atf4, Pttg1ip, Il10, Nono, Sod2, Pycr1, Hspb1, Mapk7, Ppia, Hdac2, Opa1, Gata4, Triap1, Map2k1, Grina, G2e3, Wfs1,
Lrrk2, Atad5, Rtkn2, Nme5, Sirt1, Ell3, Bid, Creb3l1, Cpe, Nfe2l2, Hyou1
